gga-miR-92-3p
Gallus gallus, miRDB v6.0

Method: targets predicted by MirTarget, scored from 50 to 100; a score above 80 is most likely real

Predicted targets, score 80 to 90 (168):
ACOX1, ACSBG2, ADAMTSL1, AHCTF1, ALPK3, AP1AR, AP1M1, ARID1B, ARPC2, ARRDC3, ASB13, ASB7, ATL2, ATOH8, ATP12A, ATRX, AZIN1, B4GALT6, BAZ2B, C11ORF24, C5orf24, CADM2, CALN1, CDC42EP3, CDCA2,
CDCA7L, CEP128, CHIC1, CLTC, CNTD1, COG5, COL4A5, CPEB2, CSMD3, CSTB, CXXC5, DAAM1, DCX, DDX3X, DNAAF9, DNAJB9, DPH3P1, DUSP1, DUSP5, EEF2K, EIF4G2, EMC6, EPS8, ESYT2, EVI5,
EZH2, FEM1C, FLVCR2, FRY, GNAQ, GNB5, GOLGA3, GOLGA5, GPAT3, GREM2, GSN, HBS1L, HEATR5B, HELZ2, HERPUD2, HOXC12, IBTK, IQSEC1, ITGA6, ITIH5, JMY, JOSD1, KIF5B, KLHL29, LATS2,
LIN54, LOC121106448, LOC419171, LRP12, LRRC32, LRRC66, LRRC8C, LRRK2, MAP1B, MAST4, MFSD4A, MIER3, MKX, MTMR9, MYH9, NCSTN, NEDD4L, NKX2-3, NOX4, NPNT, NR4A3, NSF, NSMF, NUP50, NXPH3,
ODR4, P4HA2, PANK3, PARG, PDE10A, PDZD2, PHTF2, PIGA, PIK3CB, PIK3CD, PIK3R3, PITPNA, PLCXD1, PLCXD2, PLG, PPM1E, PRKAR2B, PTPRB, RAB11FIP1, RAB39A, RAD21, RANBP3L, RBM27, RBPJ, RCAN1,
REST, RGL1, RIC1, RNF38, ROR1, SACK1F, SCAF11, SEC16A, SEMA3A, SERPINF1, SERTAD2, SKI, SLC12A8, SLC25A29, SLC26A4, SLC30A7, SMIM5, STAU1, SVIL, SYPL1, TAFA1, TBL1XR1, TET2, TLL2, TOB2,
TPPP, TRABD2B, TRAF3, TRAM2, TRIM36, TRIO, TRPC4AP, TTC39B, UBASH3B, UGP2, VPS54, WASHC2C, WASL, WDFY3, ZNF385D, ZNF512B, ZNF521, ZWILCH

Predicted targets, score 90 to 100 (162):
SCUBE3, FNIP2, MAN2A1, SSBP2, CCNC, SRPRA, PER2, NEFH, RAB3C, CUX1, OSBPL5, HIVEP1, ABCC4, LOC423499, PPP1R12A, ADAM10, TOB1, SCFD1, PDZK1P1, EFR3A, FOXN2, MYO1B, ELK4, PITPNM3, SCNN1G,
CCNJL, ITM2B, FAM155A, LYST, DKK3, ATP6V1B2, SAV1, GTF3C3, DNAJC11, FARP1, TGIF1, XKR4, ASMTL, SH3PXD2A, G3BP2, ANKRD44, APPL1, SIK1, LOC107049580, RAB23, MSANTD1, MPP1, PLEKHB2, PTAR1, DCP1A,
ST6GAL2, GIT2, KAT2B, DOCK9, QKI, GPR180, EXOC5, CHKA, KLF4, YIPF4, GOLGA4, SESN3, SMURF1, WWP2, PTPRO, KCTD7, NBEAL1, SSFA2, ERGIC2, B3GALT2, GPR63, SCN8A, FHIP2A, LRCH1, KRIT1,
ALKAL2, REV3L, RORA, CDKL5, CPEB4, AGO3, LMBRD2, PCOLCE2, NEFL, ESRP2, MGLL, GRAMD3, LIMCH1, TMF1, SLC6A1, USP28, PPP1R13B, UBE2W, CBLN3, ZFC3H1, NMUR1, RBPMS2, FBXL17, PDZD8, HMBS,
PITPNM2, GRHL1, ATG14, ITPR1, ISCA1, DCLK1, BLTP1, PCMTD1, ATP2A2, ACTC1, TBC1D12, MAP2K4, ATP2B4, DMXL1, PCDH7, PAPD7, BSDC1, DVL1, FAM135A, BCL11A, KLHL14, HDAC11, CHST1, HIPK3, PCGF3,
PHF3, IQGAP2, FXR1, ITGA8, ARMC1, RAB14, PRSS12, CAPN6, SDC2, ADAM23, FBXW7, AURKB, BTG2, ADAMTSL3, DAGLB, POLK, FAM20C, MINAR1, SYNJ1, HS6ST3, ARRDC4, SGMS2, MMD, CNEP1R1, FCHO2,
DUSP10, NPC1, HTR1D, PAX9, SHISA5, KMT5B, ZFYVE21, CPEB3, RNF141, SLC24A3, AFF3, COL24A1

Transcript models since retired from RefSeq, score 80 or more (159):
XM_015277216, XM_004942264, XM_015275673, XM_015293257, XM_015276807, XM_015274341, XM_015295993, XM_015300259, XM_015296771, XM_015288839, XM_015282979, XM_015292214, XM_004935074, XM_015284848, XM_015289608, XM_004949000, XM_015285054, XM_004936599, XM_015285640, XM_015289427, XM_015299507, XM_015275979, XM_015277832, XM_015277392, XM_015284849,
XM_015278533, XM_015282785, XM_015299628, XM_015295615, XM_004938325, XM_015284454, XM_015292596, XM_415449, XM_004940143, XM_015285053, XM_015276804, XM_015284802, XM_004941933, XM_015288961, XM_015284850, XM_015284847, XM_015291494, XM_015289478, XM_015299096, XM_015293043, XM_015282279, XM_015274336, XM_015298628, XM_015280834, XM_004945922,
XM_015281413, XM_015277833, XM_015280827, XM_015288398, XM_015298862, XM_015277828, XM_417655, XM_004943828, XM_015282284, XM_015282285, XM_003641409, XM_015277389, XM_015276224, XM_015287500, XM_015274682, XM_015277390, XM_015281412, XM_015280829, XM_015297586, XM_015294024, XM_015282980, XM_015281656, XM_015293465, XM_015298984, XM_004941932,
XM_015283899, XM_015281417, XM_015278701, XM_004945923, XM_417347, XM_015292542, XM_015296996, XM_015279761, XM_015295634, XM_015294779, XM_015293256, XM_015295638, XM_004949690, XM_015295632, XM_421964, XM_015289479, XM_015287743, XM_015278888, XM_015285083, XM_015280831, XM_015276802, XM_015296867, XM_015276808, XM_015280140, XM_015291732,
XM_015281657, XM_015278045, XM_015280830, XM_015284853, XM_015274333, XM_015274715, XM_015292001, XM_015294376, XM_015284829, XM_004940455, XM_015293258, XM_003641125, XM_015276562, XM_015300047, XM_015286180, XM_015292593, XM_015289428, XM_015284851, XM_004942573, XM_015298864, XM_015281416, XM_015292591, XM_015280826, XM_015277319, XM_015286672,
XM_015277279, XM_015278887, XM_015293945, XM_004942952, XM_015289642, XM_015285389, XM_015300258, XM_015292594, XM_015280210, XM_015295639, XM_015286823, XM_015282946, XM_015275707, XM_421376, XM_015280825, XM_015296439, XM_015277214, XM_004942673, XM_015290375, XM_015277222, XM_015291493, XM_003641410, XM_015285055, XM_015280833, XM_015276805,
XM_015293255, XM_015289969, XM_015298822, XM_015281658, XM_015283123, XM_015282595, XM_015278889, XM_015299023, XM_015282943
